Organism: Homo sapiens
Source: Enrichr library Jensen DISEASES
Set type: genes associated with a disease
Resource: http://diseases.jensenlab.org/

Genes (12):
- SST (somatostatin)
- CYP7A1 (cytochrome P450 family 7 subfamily A member 1)
- ELOVL6 (ELOVL fatty acid elongase 6)
- ABCB11 (ATP binding cassette subfamily B member 11)
- CCKAR (cholecystokinin A receptor)
- UGT1A1 (UDP glucuronosyltransferase family 1 member A1)
- ABCG8 (ATP binding cassette subfamily G member 8)
- ABCB4 (ATP binding cassette subfamily B member 4)
- SLC10A2 (solute carrier family 10 member 2)
- UGT1A6 (UDP glucuronosyltransferase family 1 member A6)
- ABCG5 (ATP binding cassette subfamily G member 5)
- AGAP4 (ArfGAP with GTPase domain, ankyrin repeat and PH domain 4)

Set: Cholelithiasis
